# enriched in monocytes (II) (M11.0)

Organism: Homo sapiens
Source: Blood transcription modules (Li and others, 2014)

Genes (189):
ADAP2, ADGRE2, AIF1, ALDH1A1, ALDH2, ALOX5, ANPEP, AOAH, APOBR, AQP9, ASGR1, ASGR2, BLVRB, BST1, BTK, C5AR1, CACNA2D3, CCR1, CD14, CD163, CD1D, CD302, CD33, CD36, CD86,
CD93, CDA, CEBPA, CEBPD, CFD, CFP, CHST15, CLEC4A, CLEC4E, CLEC7A, CPPED1, CPVL, CRISPLD2, CSF1R, CSF2RA, CSF3R, CST3, CSTA, CTSH, CYBB, CYFIP1, CYP1B1, DMXL2, EPB41L3, F13A1,
FBP1, FCAR, FCER1G, FCGR1A, FCGR1BP, FCGR2A, FCGRT, FCN1, FES, FGL2, FGR, FPR1, FPR2, FXYD6, GAS2L1, GASK1B, GCA, GLT1D1, GRN, HCK, HK3, HNMT, HPSE, HSPA6, IFI30,
IFNGR2, IGSF6, IL13RA1, IMPA2, IRAK3, ITGAM, ITGAX, KCNE3, KCTD12, KIAA0513, KLF4, KYNU, LAT2, LGALS2, LILRA1, LILRA2, LILRA3, LILRA5, LILRA6, LILRB1, LILRB2, LILRB3, LMO2, LRP1, LST1,
LY86, LYN, MAFB, MARCHF1, MEGF9, MGST1, MNDA, MPEG1, MS4A4A, MS4A6A, MS4A7, MSRB1, MTMR11, MYCL, MYOF, NCF1, NCF1C, NCF2, NFE2, NLRP12, NLRP3, NOD2, NRGN, P2RY13, PADI2,
PDGFC, PILRA, PLA2G7, PLAUR, PLBD1, PLXDC2, PLXNB2, PRAM1, PRKCD, PTAFR, PYGL, QPCT, RAB31, RAB32, RASSF4, RBM47, RBP7, RIN2, RNASE2, RNF130, RTN1, RXRA, S100A11, S100A12, S100A8,
S100A9, SCPEP1, SECTM1, SERPINA1, SGK1, SHTN1, SIGLEC7, SIGLEC9, SIRPA, SIRPB1, SLC11A1, SLC15A3, SLC31A2, SLC7A7, SMPDL3A, SORT1, SPI1, STAB1, SULF2, SYK, TBXAS1, TFEC, TGFBI, TIMP2, TLR2,
TLR4, TLR5, TLR8, TMEM176A, TNFAIP2, TNFSF12-TNFSF13, TNFSF13, TNS3, TREM1, TYMP, TYROBP, VNN2, VNN3P, ZNF467
